PEPTIDE YY
Homo sapiens, DGIdb

Targets (4):
- NPY5R (neuropeptide Y receptor Y5): agonist; GuideToPharmacology, TdgClinicalTrial
- NPY4R (neuropeptide Y receptor Y4): agonist; GuideToPharmacology
- NPY1R (neuropeptide Y receptor Y1): agonist; GuideToPharmacology
- NPY2R (neuropeptide Y receptor Y2): agonist; GuideToPharmacology, TdgClinicalTrial
